# Telomere C-strand (Lagging Strand) Synthesis

Organism: Homo sapiens
Source: miEAA, miRPathDB Reactome mature

microRNAs (8):
hsa-let-7e-5p hsa-miR-145-3p hsa-miR-193b-3p hsa-miR-24-3p hsa-miR-3118 hsa-miR-3945 hsa-miR-544b hsa-miR-888-3p
